Gene class: Tissue expression cluster 25: Non-specific - Basic cellular processes
Species: Homo sapiens
Database: Human Protein Atlas

Genes (592):
ANKRD46, NAA25, TMEM276-ZFTRAF1, TEX2, PSMD7, MAP1LC3B, E2F6, NINJ2, AKIRIN1, NT5M, RNF8, MRPS15, MSANTD3, GOLGA4, QKI, PSMB5, GPKOW, EMC7, CENPV, RRAGA, PEX5, GSK3A, HSPB8, ELP3, ZFYVE9,
NDRG2, PDE4A, TUSC2, PRKRA, PPM1L, YKT6, AKTIP, PCNP, ISCA2, SAP30L, SPRYD7, SMIM8, STRIP2, SYNC, SNU13, EIF2B3, ULK2, NTAQ1, PRSS56, DNAJB6, ARL2, NDUFS7, TTC4, PLCL1, LTAP1,
ATG9A, FBXO32, ZNF774, POLR3GL, FASTK, R3HCC1, PSTK, DTNA, FARSB, PTGES3L-AARSD1, BLCAP, COPS7A, RXRG, SOBP, SGCB, HTATSF1, GDNF, TOB2, FAM53B, EPM2A, SYNPO, ENSG00000256500, PSMB6, COG1, RPP25L,
SEC14L1, SLC25A33, LOC112694756, ZEB1, ZNF569, PTPN20, CFAP61, CAMK2B, FAHD2B, ARRDC2, LARS1, BHLHE41, KIAA1143, BABAM1, PCMT1, RTP2, DNAJC27, NUCKS1, CRY2, RBFOX1, PNPT1, CFAP46, MRPS18C, ZNHIT3, FAM168B,
PLCD3, TMA7, POLR2F, GLRX5, EARS2, CAMK2G, TTC1, PFKFB3, F8A3, UBE2M, GTF3C6, HEXIM2, SCRN3, ENSG00000268163, MYH3, HK2, GPD2, OTUD7B, COPS8, BLOC1S1, LIPT2, SIRT4, RAB2A, NPEPPS, NAP1L4,
SGCA, ZNF32, TTLL11, USP2, SPDYE18, MRPL48, MTX2, GREB1L, GLUL, OSBPL1A, ZFAND5, DCTN4, COPS6, BLTP1, RASGRP3, MAP4, YPEL2, LMO2, THAP9, HYPK, INPP5A, DDN, OPN4, ENSG00000261717, KLHDC1,
SMIM26, TRO, ZNF358, ENDOD1, AMZ2, PPP3CC, CZIB, PELP1, TTBK2, PSMB4, NCOA1, PIGX, RRAD, MID1IP1, PNKD, ENSG00000284776, FXYD1, ELP6, C15orf61, TFEB, ARL8B, CUEDC2, ZMAT2, PSMD4, FXR2,
HSPB6, ABCC5, DIABLO, SMARCD3, BRF2, MESP1, ATP6V1E1, WBP4, SLC4A1AP, GPBP1, EHBP1L1, SLC24A3, BRD7, WDTC1, USP22, TOGARAM1, ZNF853, ZNF420, PCM1, CCDC167, AC004556.3, COG4, AKIRIN2, FAF1, SNRNP27,
TECPR2, SELENOW, ZER1, MNAT1, RITA1, ADO, CNBD2, POMGNT2, HIKESHI, ERVK3-1, DNM1L, COA6, ATXN10, TIMM10, SLC25A26, ZNF25, BCL2L13, MARCHF2, TRAPPC9, OAZ1, MRPL27, AAMDC, FBP2, ISCA1, POLR2C,
USP54, SS18L2, MUSTN1, RGS9BP, COMMD7, TSN, TARS3, POLDIP2, CEP68, SLC41A3, PLAAT3, ENSG00000286143, AARSD1, FBXW4, LMCD1, RUSC2, ZNF583, NTPCR, UBL4A, DIS3L, NSFL1C, AGPAT3, DHRS7, LIN7B, FBXO6,
SNRNP25, TAF3, ZKSCAN8P1, DDIT3, ME1, MAP2K1, GYG1, COPS4, PTP4A2, CAPN3, PLEKHM2, RPS6KC1, CSRNP2, TFB1M, SENP2, JPH2, PSMC5, MEF2D, MRFAP1, GTF2IRD1, FIBP, TOMM70, EIF5B, BRMS1L, RYR3,
POMT1, IMMP1L, CLCN4, HINT3, EIF2B5, CUEDC1, DCAF8, ELOC, NDUFAF8, NODAL, TIGAR, TTL, EN1, CKAP5, PKM, MAP2K2, HSPA2, PINK1, PTCD2, TBCE, COMMD9, HCFC1R1, PARK7, RTN4, FAM184B,
SLC20A2, KALRN, ZC3H6, VAPB, ACVR2B, PSMA7, BLOC1S2, YWHAG, ZCRB1, RAB7A, PSMC1, ZNF302, HNRNPU, PDAP1, PLAAT1, EEF1E1, MRPS17, BCAS3, DCTN2, KPNA6, CECR2, USP5, EMC4, ZBTB47, FBXO10,
B4GALT2, ZNF423, ANKRD26, SPIRE1, DHPS, RNF34, ZKSCAN5, ZNF532, SIK3, THTPA, SAP18, INTS13, TECR, SUGT1, ENSG00000267952, NUAK1, MRPS18A, DYNLRB1, PSMD14, ZFR, EIF4A2, ATP1A2, MAN2A2, UBQLN4, SMIM20,
RTF2, ENSA, SAMD8, UBB, TBC1D14, PEX11B, NFIX, MRPL58, THRB, ENSG00000257767, MRPL18, TOMM7, TSPYL1, ATXN1, HSP90AB1, B3GALT1, PSMC3, BRD10, PIP4K2B, USP6, SRP14, PPP1R7, ZC3HC1, AHSA1, OTUD6B,
AKAP1, RNASEH1, ENSG00000289653, OAZ2, MRPL20, GAPDH, C10orf88, SPAG9, COBL, FOXO4, ZNF419, RGMA, RB1CC1, PIH1D1, KIF1C, KLHL21, CNTFR, SBDS, DDX41, CEBPZOS, KTN1, PKNOX2, SIRAL1, DIP2C, SCHIP1,
NKAP, ZNF570, PFDN2, ACYP2, SNX27, ZNF568, SIRT2, NUDT3, PRDX5, NFYB, ZKSCAN2, STUB1, ZMAT5, IPO13, ENSG00000251184, DCTN3, FAM174A, DENND4B, RBX1, DNAJC8, KIF13A, MAST2, ARHGAP35, ENPP4, FARSA,
MALSU1, WSB2, NGRN, PSMF1, ICMT, KCNQ5, WIPI2, RHOT1, NUDCD3, ABTB2, RABGAP1, MARK4, MAP7D1, CIART, TNKS, ENSG00000270249, GMPR, DPH3, CD99L2, FZD9, DTD1, GBX1, C22orf39, METTL2A, UBE2L3,
ENSG00000288695, TBKBP1, CWC15, ADCY2, FBXL17, FAM50B, KYAT1, ZNF565, GPR85, PRPS1, ADD1, SLC2A4, METTL5, PLA2G4C, PFN2, RNF157, RWDD1, SSU72, MECR, RHEB, ANK2, PRR16, SARNP, KLHDC3, PDCD2L,
AMFR, ATP6V0D1, ARIH2, MAFG, PSMD2, ESF1, DNAJC7, ACTR1A, SMDT1, RAD51C, ENDOG, LYRM7, RPAIN, USF2, MAPKAP1, DNAJB5, LSM10, SNRNP35, CIAO2B, SKP1, SPEGNB, SVIL, ERAL1, ELOB, ZFAND3,
VBP1, PRMT7, PSMD8, ENSG00000290316, TUBA4A, C1orf50, LCMT1, PPM1J, ORC3, EXTL1, LIAS, ZNF438, DCTN1, ABCF2, CNOT4, AK1, STRAP, FLNC, ASCC1, AMN1, POLR3K, HDDC2, PADI2, FGF13, SACS,
PSMB7, RPTOR, WRNIP1, HIRIP3, CNNM4, POLR2G, SEH1L, POLR2J, MAF1, CRBN, SNX3, SLC49A4, ASB1, SCNM1, GPATCH4, OSBPL6, TSEN15, DGCR6, IAH1, FEZ2, ZFTRAF1, TRAP1, CIPC, SYNM, C9orf78,
UPK3A, NAA38, BANF1, DNAAF9, DNAJC24, PITRM1, TAPT1, THOC7, PAIP2, ERI3, KIF1B, SETD3, GPD1, IWS1, CLASP1, KEAP1, YWHAE, HMCN2, EIF4E3, DBNDD1, POLR2M, PRKAR2A, EML1, UBE2D2, PYGO1,
SMIM10L1, UROS, DES, ST3GAL3, RNF11, HSDL1, SNAPC5, SYNPO2, HOXA10, ENSG00000266953, PLCD4, GZF1, RABEP1, EPDR1, FIS1, METTL21A, UBR2
